BCL6 (BCL6 transcription repressor)
Homo sapiens, ChEA3 tissue library, hematopoietic

Content: genes co-expressed with the factor in samples of this tissue

Co-expressed genes (300):
STX11 TLR4 ARRB2 VSIR HK3 ZFP36 MAFB SPI1 NFAM1 ITGB2 FGR TLR2 EFHD2 ACSL1 ITGAM VCAN TREM1 BCL3 LYZ CTSZ MYO1F JUNB TMEM170B RP1-229K20.5 WAS
OTUD1 CHMP4B CFP ZBTB7B TNFAIP3 THEMIS2 FMNL1 SERPINA1 TCIRG1 TRIB1 PREX1 MCL1 GRN NCF2 SIRPA SLC15A3 DUSP1 APOBR SGK1 KCNQ1 AHR NFKBIZ C5AR1 ZC3H12A FCN1
CD300E GMIP FOSL2 CTSS GRINA S100A9 KLF4 CIMAP1B GAS7 MS4A14 BTG1 PLEKHO2 IRS2 RELT CCR1 MPEG1 PFKFB3 PSAP RARA STAC3 RNF166 PLPPR2 GAA FRAT1 NPEPL1
CSTA HLA-C FCGR1BP PPP1R15A HLA-B ARL8A NBEAL2 TKTL2 ZYX AP5B1 SNX18 CCDC88B MIDN IL10RA CEBPB KLF6 APLP2 ARHGEF10L PPP1R15B SMPDL3A NFKBIA EVI2B ANXA1 EHBP1L1 PELI1
ARAP1 GABARAPL1 EHD1 MID1IP1 NFIL3 PRKACA PNPLA2 VASP NCF1C NAMPT ELF4 KLF2 FCGR1CP UBC PLK3 SIRPB2 FCGR2C SBNO2 ARHGEF1 OGFR SLC6A6 TBC1D2 BST1 SMARCD3 NOD2
MYADM PTGER4 AHNAK IL13RA1 CTSD UPP1 COTL1 AQP9 MBD6 LRRK2 CSRNP1 OSCAR NLRP3 PLEKHM2 ADAM8 PER1 SH3BP1 FUT4 UNC93B1 SRGN GADD45B NADK ZNF385A TNFAIP2 TYMP
EMILIN2 RP11-848G14.5 TCF3P1 CORO1A RP5-966M1.6 STIMATE-MUSTN1 CD93 RAB5C S1PR3 CD1D CITED2 CYBB ZNF467 SIRPD S100A10 GNAI2 BCL2A1 IMPDH1 PIM3 PITPNM1 RHOB HLA-A TREML5P SH3BP2 SAMHD1
MARK2 P2RY13 VIM RNF19B HLX AC006946.12 ZFAND5 CEBPD CSGALNACT2 PRKCD FBRS LTB4R2 PILRA MXD1 CD300LB TYK2 RIN3 ZMYND15 PLXNB2 AIFM3 HCK PLBD1 CYBA TGOLN2 CTD-3214H19.16
DMXL2 CDKN1B AKIRIN2 CSF3R DYSF ARHGAP45 C3AR1 TPP1 MS4A6E GLT1D1 G0S2 LCP1 TMEM127 LIPN S100A8 KIFC2 CCNL1 ADGRE5 NINJ1 ADM GRK6 ITM2B AOAH SCPEP1 PTPRJ
MS4A6A CLASRP TNFRSF1B TP53INP2 ATG16L2 SLC11A1 IER2 FLNA SOCS3 SUN2 IQSEC1 OR7E140P STX16-NPEPL1 GASK1B PTGER2 LRRC25 CDKN2D GNB2 ITPRIP MGAT1 MYO1G LAPTM5 INPPL1 PPP1R12C UBTD1
MAN2B1 SERTAD2 HCAR3 MAPK7 PRAM1 ARHGAP30 LMNA CAMTA2 CD68 JDP2 PTP4A1 MAPKAPK2 ABTB1 HTR7 LMTK1 PPP1R18 CRIP1 LYN UBE2D1 LRCH4 GRK2 CARD9 IFFO2 BTG2 ALOX5
H1-10 PBX2 ATXN7L3 LILRB2 METRNL FOSB TRAPPC14 TEPSIN FGL2 LILRA6 SIRPB1 C19orf38 CYTH1 PLCB2 AC093162.5 LILRB3 SLC36A1 IQGAP1 MAP3K3 IL17RA TICAM1 IL1RN TLR8 PPP1R9B ADA2
